Organism: Homo sapiens
Source: Gene Ontology annotations
Aspect: molecular function
Evidence codes: IDA direct assay

Genes annotated directly (2):
- ALDH1B1 (aldehyde dehydrogenase 1 family member B1): enables, IDA (has input nitroglycerin) PMID:25413692
- ALDH2 (aldehyde dehydrogenase 2 family member): enables, IDA (has input nitroglycerin; occurs in mitochondrion; part of nitroglycerin metabolic process) PMID:16440063; IDA (has input nitroglycerin; part of nitroglycerin metabolic process; has output nitrite) PMID:19506075; IDA (has input nitroglycerin) PMID:25413692

Further genes annotated to more specific terms (2):
GMPR, GMPR2

GO term: oxidoreductase activity, acting on other nitrogenous compounds as donors, with NAD or NADP as acceptor
Catalysis of an oxidation-reduction (redox) reaction in which a nitrogenous group, excluding NH and NH2 groups, acts as a hydrogen or electron donor and reduces NAD or NADP.
Identifier: GO:0046857
Parent terms: is a oxidoreductase activity, acting on other nitrogenous compounds as donors
Child terms with annotated genes: GMP reductase activity (2)
